Organism: Homo sapiens
Source: Harmonizome dataset GO Biological Process Annotations 2025
Set type: biological process
Association: gene-biological process associations from curated gene annotations
Measurement: association by literature curation

Genes (101):
AURKAIP1, CHCHD1, DLGAP3, FASTK, FASTKD1, FASTKD2, FASTKD3, FASTKD4, FASTKD5, FOXO3, GADD45GIP1, GATB, GATC, GFM2, HARS1, IARS2, LARS2, MRPL1, MRPL10, MRPL11, MRPL12, MRPL13, MRPL14, MRPL15, MRPL16,
MRPL17, MRPL18, MRPL19, MRPL20, MRPL21, MRPL23, MRPL24, MRPL3, MRPL30, MRPL32, MRPL33, MRPL34, MRPL35, MRPL36, MRPL37, MRPL38, MRPL39, MRPL4, MRPL40, MRPL41, MRPL42, MRPL43, MRPL44, MRPL45, MRPL46,
MRPL47, MRPL48, MRPL49, MRPL50, MRPL51, MRPL52, MRPL53, MRPL54, MRPL55, MRPL57, MRPL58, MRPL9, MRPS10, MRPS11, MRPS14, MRPS15, MRPS16, MRPS17, MRPS18A, MRPS18B, MRPS18C, MRPS2, MRPS21, MRPS22, MRPS23,
MRPS24, MRPS25, MRPS26, MRPS27, MRPS30, MRPS31, MRPS33, MRPS34, MRPS35, MRPS5, MRPS6, MRPS7, MRPS9, MTERF3, MTERF4, MTG1, OXA1L, POLRMT, PTCD3, QRSL1, RARS2, SLC25A33, TEFM, TFAM, TFB2M,
TWNK

Set: mitochondrial gene expression
Link: http://amigo.geneontology.org/amigo/term/GO:0140053
